abolished ATPase activator activity
Schizosaccharomyces pombe, PomBase single-locus phenotype annotations

A molecular function phenotype in which a gene product (usually a protein) that normally has ATPase activator activity has no activity in a mutant. The affected gene product may be encoded by the mutated gene, or by a different gene.

Identifier: FYPO:0005418
Synonyms: ATPase activator activity abolished
Parent terms: is a abnormal molecular function; is a catalytic activity regulator phenotype

Genes whose perturbation gives this phenotype (1):
- jac1 (DNAJ domain-containing protein Jac1): jac1-P99A (amino_acid_mutation, Overexpression, cell growth assay) PMID:26545917; jac1-H98A (amino_acid_mutation, Overexpression, cell growth assay) PMID:26545917; jac1-D100A (amino_acid_mutation, Overexpression, cell growth assay) PMID:26545917
